GO term: regulation of mitochondrion organization
Species: Rattus norvegicus
Database: Gene Ontology annotations
Description: Any process that modulates the frequency, rate or extent of a process involved in the formation, arrangement of constituent parts, or disassembly of a mitochondrion.
Identifier: GO:0010821
Synonyms: regulation of mitochondrion organisation
Parent terms: is a regulation of organelle organization
Regulates: regulates mitochondrion organization
Child terms with annotated genes: regulation of mitochondrial fusion (19); regulation of mitochondrial fission (35); regulation of release of cytochrome c from mitochondria (47); regulation of mitochondrial outer membrane permeabilization involved in apoptotic signaling pathway (22); positive regulation of mitochondrial DNA metabolic process (3); regulation of cristae formation (4)
Aspect: biological process
Evidence codes: IBA biological aspect of ancestor; IEA electronic annotation; IMP mutant phenotype; ISO sequence orthology; ISS sequence or structural similarity

Genes annotated directly (8):
- Pisd (phosphatidylserine decarboxylase): involved in, ISS; ISO
- Opa1 (OPA1, mitochondrial dynamin like GTPase): involved in, IEA
- Hdac6 (histone deacetylase 6): involved in, IMP PMID:22937007
- Sirt7 (sirtuin 7): involved in, ISS; IEA; ISO
- Golph3 (golgi phosphoprotein 3): involved in, ISS; ISO
- Atp13a2 (ATPase cation transporting 13A2): involved in, IMP PMID:22186024; IBA; IEA; ISO
- Prkn (parkin RBR E3 ubiquitin protein ligase): involved in, ISS; IEA; ISO
- Pde2a (phosphodiesterase 2A): involved in, IMP PMID:28463107; IBA; IEA; ISO

Genes annotated directly: involved in, IEA; ISO (8):
- Rap1gds1 (Rap1 GTPase-GDP dissociation stimulator 1)
- Tmx2 (thioredoxin-related transmembrane protein 2)
- Pink1 (PTEN induced kinase 1)
- Stox1 (storkhead box 1)
- Prmt6 (protein arginine methyltransferase 6)
- Slc30a9 (solute carrier family 30 member 9)
- Mul1 (mitochondrial E3 ubiquitin protein ligase 1)
- Dnm1l (dynamin 1-like)

Genes annotated directly: involved in, ISO (8):
Akt3, Ep300, Mgarp, Mief2, Parl, Rhot1, Rnf135, Vps35

Further genes annotated to more specific terms (102):
Siva1, Bax, Vat1, Akt1, Gzmk, Hspa1b, Endog, Cyrib, Myo19, Pla2g6, Mtch2, Bid, Ppargc1a, Hrk, Fis1, Fxn, Mief1, Marchf5, Yme1l1, Potec, Tmem14a, Gsk3b, Adck1, Pmaip1, Bak1,
Mff, Triap1, Pycard, Miso1, Oma1, Ddhd2, Dcn, Wdr35, Lrrk2, Rala, Ralbp1, Atp5if1, Dhodh, Moap1, Mfn2, Kdr, Acaa2, Hgf, Slc25a5, Mapt, Hspa1a, Lmna, Bcl2l11, Ppif, Inf2,
Nol3, Zfp13, Bnip3, Tmem102, Gper1, Bcl2l2, Micu1, Hip1r, Tp53, C8h11orf65, Arrb2, Pgam5, Msto1, Mllt11, Ssbp1, Ckmt1, Mpv17l, Fam162a, Bok, Mtnap1, Spire1, Igf1, Bik, Gclc, Bad,
Pld6, Bbc3, Pam16, Pparg, Mmp9, Aurka, Plaur, Psmd10, Higd1a, Gsk3a, Ddhd1, Tnfsf10, Mfn1, Ier3, Tmem135, Plscr3, Gpx1, Tfrc, Ghitm, Stat2, Irgm, Slc35f6, Mtfp1, Huwe1, Bmf,
Bcl2l1, Mcu
